Organism: Bos taurus
Source: Gene Ontology annotations
Aspect: biological process
Evidence codes: IEA electronic annotation; ISS sequence or structural similarity

Genes annotated directly (2):
- CD9 (CD9 molecule): involved in, IEA; ISS
- CNTNAP1 (contactin associated protein 1): involved in, IEA

GO term: paranodal junction assembly
Formation of the junction between an axon and the glial cell that forms the myelin sheath. Paranodal junctions form at each paranode, i.e. at the ends of the unmyelinated nodes of Ranvier.
Identifier: GO:0030913
Synonyms: paranodal axoglial junction formation; paranodal junction biosynthesis; paranodal junction formation
Parent terms: is a cell-cell junction assembly; is a cellular component assembly involved in morphogenesis; part of myelin assembly
